metaphase/anaphase transition of meiosis I
Caenorhabditis elegans, Gene Ontology annotations

The cell cycle process in which a cell progresses from metaphase to anaphase as part of meiosis I.

Identifier: GO:1990949
Synonyms: meiosis I metaphase/anaphase transition
Parent terms: is a metaphase/anaphase transition of meiotic cell cycle; is a meiosis I cell cycle process
Aspect: biological process
Evidence codes: IMP mutant phenotype

Genes annotated directly (2):
- emb-30 (Abnormal embryogenesis protein 30): involved in, IMP PMID:12498686
- fzy-1 (WD repeat-containing protein fzy-1): involved in, IMP PMID:12498686
